Sinusitis
Homo sapiens, Enrichr library Jensen DISEASES

Set type: genes associated with a disease
Resource: http://diseases.jensenlab.org/

Genes (25):
IL4 TNF IL5 CD40LG ZRANB2 RHNO1 CD79A MUC8 CD8A MUC5B BPIFA1 MUC5AC PDZD11 CXCL8 CD4 DRC3 DCXR HTRA3 CFAP221 PRTN3 NODAL CFTR SPEF2 FLNC OAF
